xylometazoline
Homo sapiens, DSigDB

Evidence: ChEMBL activity

Targets (1):
- CYP2D6 (cytochrome P450 family 2 subfamily D member 6 (gene/pseudogene)): AC50 3981.07 nM; Potency 3981.1 nM; Potency 31622.8 nM; AC50 31622.8 nM
